positive regulation of vascular associated smooth muscle cell migration (GO:1904754)
Homo sapiens, miEAA, GO Annotations mature

microRNAs (11):
- hsa-miR-20a-5p
- hsa-miR-451a
- hsa-miR-26a-5p
- hsa-miR-21-5p
- hsa-miR-146a-5p
- hsa-miR-302c-3p
- hsa-miR-221-3p
- hsa-miR-499a-3p
- hsa-miR-448
- hsa-miR-143-3p
- hsa-miR-135b-5p
